Gene list: positive regulation of actin cytoskeleton reorganization
Species: Homo sapiens
Database: Harmonizome dataset GO Biological Process Annotations
Description: Any process that activates or increases the frequency, rate or extent of actin cytoskeleton reorganization. (Gene Ontology, GO_2000251)
Link: http://amigo.geneontology.org/amigo/term/GO:2000251
Set type: biological process
Association: gene-biological process associations from curated gene annotations
Measurement: association by literature curation

Genes (11):
- CDK5 (cyclin dependent kinase 5)
- HCK (HCK proto-oncogene, Src family tyrosine kinase)
- BCAS3 (BCAS3 microtubule associated cell migration factor)
- BAIAP2L1 (BAR/IMD domain containing adaptor protein 2 like 1)
- TEK (TEK receptor tyrosine kinase)
- NTF3 (neurotrophin 3)
- CSF3 (colony stimulating factor 3)
- HRAS (HRas proto-oncogene, GTPase)
- HAX1 (HCLS1 associated protein X-1)
- NTRK3 (neurotrophic receptor tyrosine kinase 3)
- FES (FES proto-oncogene, tyrosine kinase)
